Gene set: impaired myelopoiesis
Species: Mus musculus (genes given as human orthologs)
Database: Harmonizome dataset MPO Gene-Phenotype Associations
Description: atypical process of bone marrow cell formation and/or the formation of bone marrow-derived blood cells with the result of fewer of these cells being formed (Mammalian Phenotype Ontology, MP_0001602)
Link: http://www.informatics.jax.org/searches/Phat.cgi?id=MP:0001602
Set type: phenotype
Association: gene-phenotype associations from phenotyping studies of knockout mice
Measurement: association by various assays depending on phenotype

Genes (12):
BTK CEBPE CSF3 CXCL12 CXCR4 FLT3LG IL13RA1 MMP9 NLK RUNX1 SOD2 SPI1
